# LYN

Organism: Homo sapiens
Source: Harmonizome dataset PhosphoSitePlus Substrates of Kinases
Set type: kinase
Association: substrate-kinase associations from low-throughput or high-throughput phosphoproteomics data
Measurement: association by data aggregation

LYN proto-oncogene, Src family tyrosine kinase. This gene encodes a tyrosine protein kinase, which maybe involved in the regulation of mast cell degranulation, and erythroid differentiation. Alternatively spliced transcript variants encoding different isoforms have been found for this gene. [provided by RefSeq, Jul 2011] (NCBI Entrez Gene Database, 4067)

Genes (45):
ABL1, AKAP8, BCR, BTK, CASP8, CBL, CD19, CD79A, CDK4, CDKN1B, CSF2RB, CTTN, DAPP1, DBNL, DOK2, EPOR, FCER1G, FCGR2A, FCGR2B, FCGR2C, GCSAM, GRIA2, HCLS1, LAT2, LPXN,
LY96, LYN, MCM7, NMT1, PAG1, PEAK1, PPP1R8, PRKCD, PTEN, PTGS2, PTPN6, RAF1, RGS16, SLAMF1, SLC4A1, STAT5A, SYK, TRIM28, TRPV4, WAS

Link: http://www.ncbi.nlm.nih.gov/gene/4067
